# positive regulation of (1->3)-beta-D-glucan biosynthetic process

Organism: Candida parapsilosis CDC317
Source: Gene Ontology annotations
Aspect: biological process
Evidence codes: IEA electronic annotation

Any process that increases the frequency, rate or extent of the chemical reactions and pathways resulting in the formation of (1->3)-beta-D-glucans.

Genes annotated directly (1):
- RHO1 (Rho family GTPase): acts upstream of or within, IEA

Further genes annotated to more specific terms (1):
ROM2

Identifier: GO:0060635
Synonyms: positive regulation of 1,3-beta-D-glucan biosynthetic process
Parent terms: is a positive regulation of macromolecule biosynthetic process; is a regulation of (1->3)-beta-D-glucan biosynthetic process; is a positive regulation of carbohydrate metabolic process
Regulates: positively regulates (1->3)-beta-D-glucan biosynthetic process
Child terms with annotated genes: positive regulation of regulation of ascospore wall (1->3)-beta-D-glucan biosynthetic process (2)
